CellMarker 2024
Organism: Homo sapiens
Source: Enrichr
Each entry lists marker genes of a cell type.

MAGEH1, IL2RA, CTLA4, TNFRSF4, TIGIT, FOXP3, IL7R (Regulatory T(Treg) Cell Colorectum Human)
IL17A, MAF, IL10, IFNG, CTLA4, CD40LG, FOXP3 (Regulatory T(Treg) Cell Esophagus Human)
ENTPD1, NT5E, IL2RA, TNFRSF18, CTLA4, GPA33, FOXP3 (Regulatory T(Treg) Cell Large Intestine Human)
PLN, PTGIR, GNG8, PRDM1, IKZF4, FOXP3 (Regulatory T(Treg) Cell Thymus Human)
LAMP5, SFRP2, PCP4, PAX8, LHX1, KLK6, EMID1 (Renal Vesicle And Comma-Shaped Body Cell Fetal Kidney Human)
MFAP5, CNN1, MGP, COL11A1, CD36 (Reticular Fibroblast Skin Human)
NRL, NR2E3, PDE6A, PPEF2, RHOD (Rod Cell Retina Human)
NOTCH3, CNN1, MCAM, MYOCD, MYH11 (Smooth Muscle Cell Blood Vessel Human)
NOTCH3, RGS5, CALD1, TAGLN, MLNR, SYNPO2, MYH11 (Smooth Muscle Cell Heart Human)
PDGFRB, MEF2C, ANGPT2, TAGLN, GATA3, MYH11, MYLK, HOPX (Smooth Muscle Cell Kidney Human)
DES, PLN, PDGFRB, MYH11, MYLK, ACTG2 (Smooth Muscle Cell Lung Human)
PLN, RGS5, GJA4, TAGLN, ADIRF, CRYAB, MYH11 (Smooth Muscle Cell Ovary Human)
DES, SMTN, TAGLN, TPM2, SMN1 (Smooth Muscle Cell Skin Human)
HSD3B1, NR2F2, VIM, PECAM1, SOX9 (Somatic Cell Testis Human)
NR6A1, SYCE3, KIT, SOHLH2, SYCP3, SSX3 (Spermatogonium Testis Human)
DSG1, S100A7, DSG3, DSC2, S100A8 (Squamous-differentiation Cell Bladder Human)
COL1A2, NOTCH3, RGS5, PDGFRB, ADIRF (Stellate Cell Pancreas Human)
ITGB1, NT5E, FABP4, PTPRC, PECAM1, THY1, CD34, CD44 (Stem Cell Adipose Tissue Human)
ITGB1, NT5E, FLT1, KIT, ANPEP, THY1, POU5F1, CD44 (Stem Cell Amniotic Fluid Human)
SOX2, KRT5, SOX9, RPSA, CD44 (Stem Cell Bladder Human)
SOCS2, FLII, EPC1, MLLT3, GATA2, POU5F1, PROM1, CD44 (Stem Cell Blood Human)
NT5E, MPG, PTPRC, MCAM, THY1, RUNX2 (Stem Cell Bone Human)
NT5E, MCAM, CD9, THY1, CD44 (Stem Cell Cartilage Human)
OLFM4, SMOC2, SOX9, EPHB2, LGR5, RGMB (Stem Cell Colon Human)
NOTCH1, SOX2, NANOG, THY1, PROM1, CD44 (Stem Cell Eye Human)
ITGB1, VIM, VCAM1, PROM1, ICAM1 (Stem Cell Kidney Human)
CLDN4, LY75, MYOD1, FOXN1, PSMB11, IVL, NEUROD1 (Stromal Cell Blood Vessel Human)
COL1A1, PDGFRB, CXCL12, TAGLN, MYL9, DCN (Stromal Cell Kidney Human)
LUM, FGFR1, PECAM1, SMN1, DCN (Stromal Cell Ovary Human)
MEIS2, ZFHX3, NR2F2, ETV1, NKX2-1, NR2F1, LHX6 (Subpallium Cell Subpallium Human)
FCGR3A, CEACAM8, IL3RA, CD33, FUT4 (Suppressive Monocyte Peripheral Blood Human)
PHOX2A, HAND1, STMN2, GATA3, ISL1, PHOX2B (Sympathoadrenal Cell Adrenal Gland Human)
GH2, SDC1, S100P, CGA, CYP19A1 (Syncytiotrophoblast Placenta Human)
CD2, CD53, PTPRC, TRAT1, CD69, SKAP1 (T Cell Cardiac Atrium Human)
GZMK, PTPRC, CD4, KLRD1, TNFRSF18, CD3E (T Cell Colorectum Human)
GZMK, LCK, NCOR2, CD8A, IFNG, CD3D, ICOS (T Cell Decidua Human)
LAG3, TNFRSF9, CTLA4, HAVCR2, PDCD1, TIGIT (T Cell Epithelium Human)
CD5, PTPRC, CD4, CD8A, THY1, CD3D (T Cell Lymph Node Human)
CD5, CD4, CD7, CD8A, CD3G, CD3E, CD3D, IL7R (T Cell Lymphoid Tissue Human)
CD4, CD8A, IFNG, CD3G, CD3D, FOXP3, IL7R (T Cell Rectum Human)
